# PAH test

Organism: Homo sapiens
Source: Enrichr library Enrichr Users Contributed Lists 2020
Set type: gene lists contributed by users
Resource: https://maayanlab.cloud/Enrichr

Genes (404):
A4GALT, ACOT7, ADAD2, ADCK2, ADGRG5, ADORA2A, ADORA3, AGXT, AKT1, ALDH3B1, AMPD3, ANKRD13D, ANXA9, AP1S3, ARHGAP27, ARL5C, ARTN, ASPRV1, ATG101, ATP13A2, ATP2B2, ATP8B2, AURKAIP1, BARHL1, BAZ2A,
BBS10, BCAT2, BCL3, BLK, BMP2, BSPRY, BTBD19, BTBD2, BTC, C1QL3, C2CD4C, CAMKV, CARD9, CBARP, CBFA2T2, CBFA2T3, CBX4, CCDC183, CCDC57, CCDC88B, CCL22, CD37, CDC42BPG, CDKN1A, CDT1,
CEL, CEP295NL, CHADL, CHST8, CIDEB, CIRBP, CLDN4, CLDN9, CLEC2D, CLEC4C, CNIH2, CPT1A, CR1, CR1L, CRYBB1, CST9, CST9L, CST9LP1, CTRB1, CTRB2, CUEDC1, CXCR4, CYBA, DAP, DBNL,
DDN, DDX46, DEF8, DENND4B, DFFB, DGKZ, DLL4, DNM1L, DPEP3, DSN1, E2F2, EEF2K, EFCAB10, ELFN2, ELL, EMC6, EPHA2, ERCC1, FA2H, FADD, FAM167A, FAM167B, FAM178B, FBXW12, FES,
FEZ2, FGD3, FGF17, FIGNL2, FKBP2, FNDC9, FOXN2, FRG2, FRG2B, FRG2C, FSTL3, FUT7, GFI1, GNA11, GNA15, GNAI2, GP5, GPR132, GPR55, GSE1, GTF2IRD1, GUK1, GYPA, GYPB, GYPE,
GZMB, GZMH, GZMM, HCFC1R1, HCN2, HEBP2, HINT3, HRH2, HYAL2, IGSF23, IL17C, IL4R, INPP5A, INPPL1, INSRR, IRF1, ISG20, ISYNA1, JAG2, JAZF1, JUND, KCNJ12, KCNJ18, KDM1B, KDM4B,
KDM6B, KHK, KIAA2013, KLC1, KLHL33, KLK1, KRI1, KRT80, LAMA5, LAPTM5, LAT2, LDAH, LEFTY2, LIME1, LINGO3, LRRC14B, LRRC25, LRRC37A, LRRC37A2, LRRC37A3, LRRC37B, LTBP3, LY6G6E, LY86, MAL2,
MAP1A, MAP7D1, MARK2, MCAM, MEF2D, MFAP4, MFNG, MFSD12, MIR339, MIR671, MMP15, MMP23B, MOB3C, MPEG1, MROH6, MRPL34, MSRB1, MTMR1, MUC20, MXD3, MYBPH, NCF1, NCF1B, NCF1C, NDUFAF3,
NDUFB10, NECTIN2, NEK2, NFATC2IP, NFATC4, NKD2, NOC4L, NOL10, NOS1AP, NOTCH4, NPAS4, NUDT22, NUMBL, ODC1, OR2T1, OSGIN1, P2RX7, P2RY6, PABPN1L, PACS2, PAGR1, PALD1, PANK4, PDP2, PDPK1,
PDPK2P, PGLS, PIEZO1, PIK3AP1, PKN3, PLD4, PLEC, PLEKHD1, PLEKHG3, PLP2, PLXNB2, POLG, POLL, POU2F2, PPCDC, PPP6R1, PRKCB, PTBP1, PTCRA, PTP4A3, PTPN7, PTPRCAP, PTRH1, PUS1, R3HDM4,
RAB11FIP1, RAB42, RAC2, RASA4, RASA4B, RBM28, RELT, REPIN1, RGS14, RGS7, RHOF, RNF126, RNF149, RNF166, RORC, RPS6KA1, RRP7A, RRP7BP, RUFY4, RXFP4, S100A2, S100A6, SBNO2, SCN9A, SCT,
SECISBP2L, SEMA4D, SERPINE1, SERPINF1, SH2B3, SH3BP5, SH3GLB2, SH3TC1, SIVA1, SLC12A7, SLC19A2, SLC32A1, SLC35E2A, SLC35E2B, SLC35F3, SLC38A1, SLC38A12, SLC43A2, SLC43A3, SLC47A1, SLC47A2, SLC48A1, SLC4A8, SLC6A19, SLC6A3,
SLCO4A1, SMIM3, SNAI3, SP7, SPAG8, SPEG, SPIB, ST6GALNAC4, STAT5A, SUSD3, SYNE2, SYT5, TAGLN2, TBC1D10C, TBC1D13, TBL1XR1, TBX1, TCF23, TEX46, TGFB1, TIGIT, TIMM13, TIMP2, TLR9, TM4SF20,
TM6SF1, TMEM210, TMEM63A, TMEM8B, TNFRSF10A, TNFRSF10B, TNFRSF10C, TNFRSF10D, TNFRSF18, TNFSF9, TNNI2, TOX2, TPCN2, TPD52L2, TPGS1, TRABD, TRAF4, TRAPPC9, TREML2, TRIM50, TRIM72, TRIM8, TRMT61A, TRRAP, TSHB,
TSHR, TSPAN32, TTC24, TTC39A, TUBA8, TUFT1, TYROBP, UCP2, UGT1A3, UGT1A4, UGT1A5, ULK1, UNC93B1, UPK3A, USP17L1, USP17L10, USP17L11, USP17L12, USP17L13, USP17L15, USP17L17, USP17L18, USP17L19, USP17L2, USP17L20,
USP17L21, USP17L22, USP17L24, USP17L25, USP17L26, USP17L27, USP17L28, USP17L29, USP17L3, USP17L30, USP17L4, USP17L5, USP17L6P, USP17L7, USP17L8, UTF1, VASP, WDR81, WNT10A, WNT9A, ZBP1, ZBTB18, ZBTB2, ZFYVE26, ZMYM2,
ZNF22, ZNF296, ZNF878, ZNF880
